endonuclease activity (GO:0004519)
Caenorhabditis elegans, WormEnrichr library GO Molecular Function AutoRIF Predicted zscore

Set type: genes predicted for the term from their co-expression with genes already linked to it

Genes (200):
ced-4, nasp-2, ztf-20, emb-5, R09F10.3, lag-1, swsn-1, wnk-1, nos-1, htz-1, npp-3, xpo-1, lem-4, unc-59, rig-4, tres-1, T24D1.2, met-2, set-21, gfl-1, bltp-2, R09A8.2, smgl-2, npp-6, atm-1,
ama-1, W04A8.6, brf-1, mes-1, egl-27, tlk-1, panl-3, Y119C1A.1, F33E11.3, pig-1, Y48G1C.8, noca-1, hsr-9, mcm-7, ani-1, spr-5, ssup-72, npp-7, let-711, rcor-1, pole-1, orc-4, mcm-2, ced-9, brc-1,
psf-3, mcm-10, dog-1, W05H9.2, trcs-2, F26G1.1, pbrm-1, sur-2, rif-1.1, tim-1, sinh-1, patr-1, ccr-4, T26A5.6, him-1, smc-4, pola-1, hmp-2, crml-1, arid-1, picc-1, attf-2, mel-28, C02F12.8, sumv-1,
C50F2.2, F55A12.5, F12F6.1, meg-1, pqn-59, eri-1, mtm-3, supr-1, ppm-1.D, lat-1, athp-1, orc-1, par-2, mcd-1, let-418, ztf-8, tam-1, unc-40, phf-10, mig-5, K09E3.7, hrpu-1, top-2, srgp-1, C32D5.10,
mcm-4, prp-8, sas-1, ubr-5, Y24F12A.1, smc-3, ari-1.4, C50E3.5, plk-1, mcm-3, apc-17, isw-1, F31F6.3, clsp-1, sftb-1, ifet-1, Y77E11A.7, citk-1, set-16, lin-36, lsd-1, sop-3, snpc-4, zif-1, scc-3,
cdc-25.2, swsn-2.2, meg-2, ing-3, capg-1, F19B10.5, apc-1, C50B6.3, cyk-4, npp-21, scc-1, rgr-1, trr-1, snrp-200, efl-1, wdr-5.3, set-14, sin-3, pis-1, sam-10, F23D12.2, icp-1, gld-3, zyg-9, mre-11,
dcap-2, fcd-2, dnj-5, athp-2, hcp-6, coh-1, dscc-1, wee-1.3, lin-54, swsn-7, let-526, nfi-1, gsox-1, jmjd-2, nefr-1, tsct-2, apr-1, sup-17, jhdm-1, C49F5.6, gldr-2, citk-2, npp-14, npp-8, swsn-4,
cfp-1, gon-4, rsa-2, glp-1, pqe-1, hira-1, ulp-2, aph-1, tag-266, aap-1, lex-1, drsh-1, cdl-1, cam-1, csk-1, mes-4, attf-3, hcp-1, vab-1, dpy-28, npp-10, unc-71, B0511.12, F55H2.7, zen-4
